Disease: familial hyperaldosteronism IV
Species: Mus musculus
Database: Alliance of Genome Resources disease annotations
Description: A familial hyperaldosteronism that has material basis in heterozygous mutation in the CACNA1H gene on chromosome 16p13.
Identifier: DOID:0061250
Synonyms: ALDOSTERONISM, PRIMARY, AND HYPERTENSION; Familial Hyperaldosteronism, Type IV; FH IV; HALD4
Parent terms: is a autosomal dominant disease; is a familial hyperaldosteronism
Evidence codes: IEA electronic annotation

Associated genes (1):
- Cacna1h (calcium channel, voltage-dependent, T type, alpha 1H subunit): implicated via orthology, IEA based on CACNA1H (Hsa)
